Gene set: MP_DECREASED_SKELETAL_MUSCLE_WEIGHT
Species: Mus musculus
Database: MSigDB 2026.2.Mm, Mammalian Phenotype Ontology
Description: less than average skeletal muscle weight
Exact source: MP:0010239

Members (26):
Rps6kb1, Magel2, Hoxc10, Dmd, Tmem263, Myh3, Ighmbp2, Ppargc1a, Plaat3, Ryr1, Col6a3, Pax7, Wfikkn2, Stim1, Slc6a6, R3hdml, Dnm2, Prmt7, Col12a1, Wfikkn1, Fst, Plaat1, Barx2, Nos1, Efemp1,
Mtor
